# Acute lymphocytic leukemia

Organism: Homo sapiens
Source: DisGeNET, all sources
Class: Neoplastic Process

Score 0.3 or more (8):
- CDKN2A (cyclin dependent kinase inhibitor 2A)
- NOTCH1 (notch receptor 1)
- IKZF1 (IKAROS family zinc finger 1)
- SH2B3 (SH2B adaptor protein 3)
- FBXW7 (F-box and WD repeat domain containing 7)
- BLM (BLM RecQ like helicase)
- LIG4 (DNA ligase 4)
- KMT2A (lysine methyltransferase 2A)

Score 0.1 to 0.3 (104):
- PTEN (phosphatase and tensin homolog)
- LMO2 (LIM domain only 2)
- EZH2 (enhancer of zeste 2 polycomb repressive complex 2 subunit)
- NOTCH3 (notch receptor 3)
- ETV6 (ETS variant transcription factor 6)
- FLT3 (fms related receptor tyrosine kinase 3)
- NBN (nibrin)
- ABL1 (ABL proto-oncogene 1, non-receptor tyrosine kinase)
- ANPEP (alanyl aminopeptidase, membrane)
- ARR3 (arrestin 3)
- BCL2 (BCL2 apoptosis regulator)
- OPN1SW (opsin 1, short wave sensitive)
- BCR (BCR activator of RhoGEF and GTPase)
- CASR (calcium sensing receptor)
- RUNX1 (RUNX family transcription factor 1)
- CD6 (CD6 molecule)
- CD19 (CD19 molecule)
- MS4A1 (membrane spanning 4-domains A1)
- CD22 (CD22 molecule)
- CD33 (CD33 molecule)
- CD34 (CD34 molecule)
- CD38 (CD38 molecule)
- CDKN2B (cyclin dependent kinase inhibitor 2B)
- CEBPE (CCAAT enhancer binding protein epsilon)
- CSF2 (colony stimulating factor 2)
- CSF3 (colony stimulating factor 3)
- CXADR (CXADR cell adhesion molecule)
- CYP1A1 (cytochrome P450 family 1 subfamily A member 1)
- DHFR (dihydrofolate reductase)
- NQO1 (NAD(P)H quinone dehydrogenase 1)
- ATN1 (atrophin 1)
- ERG (ETS transcription factor ERG)
- EVPL (envoplakin)
- FANCB (FA complementation group B)
- GNB1 (G protein subunit beta 1)
- NR3C1 (nuclear receptor subfamily 3 group C member 1)
- GSTM1 (glutathione S-transferase mu 1)
- GSTP1 (glutathione S-transferase pi 1)
- GSTT1 (glutathione S-transferase theta 1)
- HLF (HLF transcription factor, PAR bZIP family member)
- HTC2 (hypertrichosis 2 (generalized, congenital))
- IGH (immunoglobulin heavy locus)
- IL7 (interleukin 7)
- ITPA (inosine triphosphatase)
- JAK1 (Janus kinase 1)
- JAK2 (Janus kinase 2)
- KIT (KIT proto-oncogene, receptor tyrosine kinase)
- MDM2 (MDM2 proto-oncogene)
- AFF1 (ALF transcription elongation factor 1)
- MME (membrane metalloendopeptidase)
- MPO (myeloperoxidase)
- ABCC1 (ATP binding cassette subfamily C member 1 (ABCC1 blood group))
- MTHFR (methylenetetrahydrofolate reductase)
- MTTP (microsomal triglyceride transfer protein)
- MYC (MYC proto-oncogene, bHLH transcription factor)
- NRAS (NRAS proto-oncogene, GTPase)
- PAX5 (paired box 5)
- PBX1 (PBX homeobox 1)
- ABCB1 (ATP binding cassette subfamily B member 1)
- PIK3CA (phosphatidylinositol-4,5-bisphosphate 3-kinase catalytic subunit alpha)
- PIK3CB (phosphatidylinositol-4,5-bisphosphate 3-kinase catalytic subunit beta)
- PIK3CD (phosphatidylinositol-4,5-bisphosphate 3-kinase catalytic subunit delta)
- PIK3CG (phosphatidylinositol-4,5-bisphosphate 3-kinase catalytic subunit gamma)
- PMS2 (PMS1 homolog 2, mismatch repair system component)
- PRKAR1A (protein kinase cAMP-dependent type I regulatory subunit alpha)
- PSMB6 (proteasome 20S subunit beta 6)
- PTPN11 (protein tyrosine phosphatase non-receptor type 11)
- SPG7 (SPG7 matrix AAA peptidase subunit, paraplegin)
- TAL1 (TAL bHLH transcription factor 1, erythroid differentiation factor)
- TCF3 (transcription factor 3)
- TRBV20OR9-2 (T cell receptor beta variable 20/OR9-2 (non-functional))
- TRG (T cell receptor gamma locus)
- TRGC1 (T cell receptor gamma constant 1)
- TNF (tumor necrosis factor)
- TP53 (tumor protein p53)
- TPMT (thiopurine S-methyltransferase)
- TYMS (thymidylate synthetase)
- YY1 (YY1 transcription factor)
- CXCR4 (C-X-C motif chemokine receptor 4)
- CDR3 (Cerebellar degeneration-related autoantigen-3)
- CNTNAP1 (contactin associated protein 1)
- ABCG2 (ATP binding cassette subfamily G member 2 (JR blood group))
- NR1I3 (nuclear receptor subfamily 1 group I member 3)
- TRIM13 (tripartite motif containing 13)
- MRPL28 (mitochondrial ribosomal protein L28)
- SUB1 (SUB1 regulator of transcription)
- TBC1D9 (TBC1 domain family member 9)
- HPGDS (hematopoietic prostaglandin D synthase)
- DLL1 (delta like canonical Notch ligand 1)
- NXT1 (nuclear transport factor 2 like export factor 1)
- KRT20 (keratin 20)
- NUDT15 (nudix hydrolase 15)
- CRLF2 (cytokine receptor like factor 2)
- ASRGL1 (asparaginase and isoaspartyl peptidase 1)
- ARID5B (AT-rich interaction domain 5B)
- TMEM132D (transmembrane protein 132D)
- SLCO6A1 (solute carrier organic anion transporter family member 6A1)
- GSTK1 (glutathione S-transferase kappa 1)
- ASPG (asparaginase)
- TARP (TCR gamma alternate reading frame protein)
- CXADRP1 (CXADR pseudogene 1)
- ALL1 (Leukemia, acute lymphocytic, susceptibility to, 1)
- H3P9 (H3 histone pseudogene 9)
- H3P10 (H3 histone pseudogene 10)

Score below 0.1, mostly text-mined (1180):
AKT1, FAS, CCND1, CD44, IFNG, IL2, IL3, IL6, IL7R, RFC1, WT1, GGH, NT5C2, ASNS, CDK2, CREBBP, CCN2, CYP3A5, IL3RA, SLC19A1, VEGFA, ARHGAP24, ATM, BCL6, CDKN1C,
CYP3A4, FHIT, HLA-DRB1, IFNA1, IFNA13, IL10, MSH3, S100A4, SAI1, TP73, MLLT10, IL18R1, EBI3, AICDA, WLS, ZNF384, ASIP, ASPA, C3, CES1, CRYZ, CTNNB1, EBF1, GATA3, GEM,
TLX1, HOXA9, IL15, JAK3, KIR3DL1, MCL1, MEF2D, MLLT1, MTRR, MTX1, RAG1, STAT5A, STAT5B, HRX, PICALM, NRP1, ATG5, A1CF, MARCKSL1, ROPN1L, RBM45, ASPM, MIR196B, DUX4, LINC02605,
BTG1, CALCA, CASP3, RUNX1T1, CD86, CDK4, CCR7, CYP2D6, EP300, MTOR, HLA-A, IL2RA, KRAS, MDM4, MSH2, MTAP, MTR, ROR1, SCT, SNAP25, NUP214, HERPUD1, BCL2L11, MERTK, IGF2BP1,
BLNK, LEF1, MIR155, NAT2, ADA, BAX, CALM1, CALM2, CALM3, CD27, CD40, CDK6, CDKN1A, CDKN1B, CD52, CSF1R, CYP2E1, EIF4E, EPOR, FGFR1, FOXO3, FPGS, FUT4, GLS, HLA-B,
HOXA@, HPRT1, IDH1, IDH2, TNFRSF9, LRP1, MLLT3, NCAM1, PDGFRB, PML, PTPRC, RB1, CXCL12, SOAT1, SPP1, TRD, TG, TGFB1, ABCC3, PROM1, SNAP91, MVP, FOXP1, TLX3, CEP72,
COL18A1, P2RY8, BCRP2, MIR146A, APAF1, BIRC5, BMI1, CASP8, CD7, CD40LG, CD79A, CDKN2C, COX8A, CYP2B6, DCK, ERCC2, F2, FLT1, GATA1, HDAC1, HFE, HLA-DPB1, HSP90AA1, IGF1R, IGFBP7,
IL1B, IL18, ISG20, KDR, AFF3, LAMC2, RPSA, LEP, MEIS1, MLH1, MYB, NME1, NPM1, SERPINE1, PIP4K2A, PRKAA1, PRKAA2, PRKAB1, MAPK3, PTPN6, PTPRA, RARA, OPN1LW, SHMT1, SYK,
TAC1, WEE1, WNT5A, ZAP70, ADIPOQ, HDAC9, EFS, CTCF, SIRT1, ZNF521, B3GAT1, TRDJ1, TRDD3, TRDC, RTEL1, FANCL, NLRP2, PAG1, ACKR3, PCBP4, RALGAPB, DERL1, TCF7L1, TSLP, TNFRSF13C,
MSI2, A2ML1, RMDN2, LINC01194, MIRLET7B, MIR221, MIR34B, EIF2AK4, BCRP3, NAT1, ABO, ACTB, ADRA1A, ADRA2B, AHR, SERPINC1, CEACAM1, BMP4, BRAF, BRS3, BTK, DDR1, CAMP, CASP10, CAT,
CBFB, CBL, CCK, CD28, CD80, CD58, CEACAM5, CFL1, CEACAM3, CEACAM7, CEACAM8, CHEK1, ABCC2, CSF3R, CTLA4, CTSG, DCC, DPP4, DPYD, E2F1, EDNRA, EGF, ENG, ENO2, EPHA3,
EPHX1, EPO, ERBB2, ETFA, MECOM, EXT1, F3, FANCC, FAT1, FGF2, FOXO1, FLT3LG, FN1, FOLH1, FOS, FUS, G6PD, GATA2, GFI1, CXCR3, GPR42, GPT, GSK3B, GSTM2, MSH6,
HLA-C, HLA-DQB1, HMMR, HOXA5, HOXB7, HSPB1, ICAM1, IFNB1, IGF1, IGFBP2, IGFBP3, CCN1, IL4, IL6ST, CXCL8, INPP5D, IRS1, KIR2DS1, KRT7, LCK, LMNA, LMO1, LPA, MDK, CD99,
MMP9, MUC1, NFKB1, GNE, NNMT, NT5E, OPRK1, PAEP, PRKN, PDGFRA, PECAM1, PGF, ABCB4, PHF2, PRKCB, MAPK1, MAP2K1, PSG2, PTK7, PTPRG, PVT1, S100A6, S100A8, SET, PMEL,
STIL, SNX2, SOX4, SSTR4, STAT1, MAP3K7, TCF7L2, TERT, TFRC, TLR4, UBE2I, VDR, VPREB1, VWF, NSD2, XPO1, MAFK, TAM, NR0B2, EIF3A, TNFSF10, CCNA1, HAP1, LPAR2, EEF1E1,
ZEB2, CASP8AP2, TOM1, LRPPRC, ZNF197, ABCC4, CIB1, CXCR6, NUDC, IL24, PTP4A3, PACSIN2, SYNE1, PPP1R13B, PRAME, SMUG1, AUTS2, TES, DAZAP1, AFF4, GLS2, IGHV1-12, UHRF1, IGK, RMDN1,
WT1-AS, ATRAID, SCLY, UGT1A1, LAMTOR1, RMDN3, SYBU, DHX32, SMYD2, PRDM9, TBL1XR1, BAALC, HAVCR2, WNT3A, TPPP2, BTLA, MIR126, MIR142, MIR150, MIR181A2, MIR203A, MIR223, MIR335, RASSF10, MIR1290,
H3P12, ABCA3, ACTG1, ACTN4, ADM, ADRB2, AFM, ALB, AKR1B1, ALK, ALPI, ALPP, ANXA2, ANXA5, BIRC2, APRT, AREG, ASS1, ATIC, ATR, ATRX, B2M, BAK1, BCL9, BCRP4,
CFB, BHMT, CXCR5, BLVRB, BMP6, BRCA1, ZFP36L1, ZFP36L2, BUB1, CALCR, CALR, CAPG, CASP2, CAV3, RUNX2, CBFA2T3, RUNX3, CBLB, CBS, CCNC, CCND2, CCND3, CD1D, CD2, CD5,
CD14, TNFRSF8, TNFSF8, CD36, CD37, CD47, CD48, CD59, CD69, CD70, CD72, CD79B, CDH11, CDH13, CDK9, CDKN2D, CDX2, CEBPA, CEL, CEACAM4, CHI3L1, CHRM3, CHRNA4, CISH, CKS1B,
CKS2, CCR5, CNTFR, CR1, CREB1, CRHR1, CRKL, CSF1, CSN2, CST3, CYBB, CYLD, CYP1B1, CYP2C19, CD55, DAP, BRINP1, DDC, DHX15, DEFB1, TIMM8A, DLX3, SARDH, DNM2, DNMT1,
DNMT3A, DNTT, DUSP7, EDNRB, PHC1, EFNB1, EGFR, EGR1, EIF5A, ELANE, ELF3, ELK1, ELK3, ELN, CTTN, EPHA1, EPHB2, EPHB4, ERCC1, ESR1, ETS1, EWSR1, F2R, F8, F9,
F10, FABP3, PTK2B, FAP, FCGR2B, FCGRT, FDXR, FER, FH, FOXM1, FLI1, FLII, FLT4, AFF2, FOSB, GAD1, GAPDH, GART, GAS6, GATA4, KAT2A, GDF10, GFER, GGT1, GH1,
GLI2, GLI3, GML, GNA15, GNG11, GPER1, GRIA1, GRIK2, GSTM3, GYPA, GYPB, GYPE, GZMA, GZMB, H2AZ1, HAL, HDAC2, HDC, HIC1, HIF1A, HK1, HLA-DQA1, HLA-DRA, HLX, HMGB1,
HMOX1, HNF4A, SLC29A2, HOXA10, HOXB@, HOXB1, HOXB2, HOXB3, HOXB4, HOXB5, HOXB6, HOXB8, HOXB9, HOXD4, HPR, HRAS, PRMT1, HSPA4, HSPA5, HSPB2, IAPP, IFI27, IGF2, IGFBP1, IGFBP4,
RBPJ, IGL, IL1A, IL1RN, IL11, IL12A, IL12B, IL16, ING2, CXCL10, INSR, IRF1, IRF3, IRF4, ITGA4, ITGAM, ITGB1, ITPR1, JUN, JUNB, JUND, CD82, KCNH2, KIR2DL1, KIR3DL2,
STMN1, LBR, LCN2, LEPR, LGALS1, LGALS3, LIPA, FADS1, LPL, LSS, LTA, LTB, CYP4F3, LYL1, LYN, MARCKS, SMAD7, MAOA, MAPT, MBL2, MBP, MCM2, CD46, SMCP, MEF2C,
MEFV, MFAP1, KITLG, MAP3K10, MMP1, MOS, CD200, MPL, MPP1, MPST, MRE11, MSR1, MT-CO2, MTHFD1, MYH11, CEACAM6, NEDD8, NEDD9, NELL1, NFATC2, NFIL3, NFKB2, NGFR, NKX3-1, NOS3,
NOTCH2, PNP, YBX1, NTRK1, NUP88, OPRM1, SIX6, OTC, P4HB, PAM, PARN, PCNA, PDE1A, PDGFB, PIM1, PLAT, PLCG2, PLK1, PMAIP1, PNN, SEPTIN5, SEPTIN4, POLD1, POMC, POU5F1,
PPARA, PTPA, PRF1, PRKCA, MAPK8, MAP2K2, MAP2K7, EIF2AK2, PRPS1, PRSS1, PSMD9, PSMD12, PTGS2, PTPRO, PVR, RAG2, RAP1GDS1, PLAAT4, KDM5A, RBBP4, REG1A, RELA, REN, RIT1, RMRP,
BRD2, RPL22, S100A9, S100A10, SCD, SRL, CCL2, CCL3, CCL4, CCL21, CCL22, XCL1, SELE, SELPLG, SRSF2, SFTPD, SIAH2, SLA, SLC6A8, SLC25A1, SLCO1A2, SMARCA1, SMARCB1, FSCN1, SOD2,
SORL1, SOS1, SOX11, SPI1, SST, STAT3, STC1, AURKA, ABCC8, SYT1, TACR1, TAT, TCF4, TCF7, ZEB1, TCF12, TCOF1, TRB, TERC, TERF1, TFR2, THBD, THPO, THY1, TIMP2,
TLE1, TMSB4X, TNFRSF1A, TOP2A, TPM3, NR2C2, TTC4, TNFSF4, TNFRSF4, TXN, TYK2, TYRO3, UCHL1, UCN, UMOD, UCK2, UNG, NR1H2, VCP, VEGFC, VIS1, TRPV1, LAT2, WNT7A, WNT10B,
WNT2B, XRCC1, XRCC3, XRCC5, ZBTB16, ZBTB17, MAP3K12, PRDM2, MOGS, USP7, DEK, KAT6A, KMT2D, HMGA2, TCL1A, TAF15, COIL, MLRL, H4C9, GFI1B, H4C1, H4C4, H4C6, H4C12, H4C11,
H4C3, H4C8, H4C2, H4C5, H4C13, H4C14, IRS4, PIK3R3, AKR1C3, SOCS1, BECN1, TNFSF13, FADD, TRIM24, CFLAR, HDAC3, NR1I2, PER3, SQSTM1, ENDOU, BCL10, MBD2, HSPB3, NOL3, PKD2L1,
SPAG9, PIAS2, ARHGEF1, IL33R, AURKB, MSC, PDLIM7, CD83, KLF4, SLIT2, NRXN1, PIGL, BAG4, CLOCK, NCOR1, TCL1B, KMT2B, HDAC4, P2RY14, HDAC6, HDAC5, ABCC5, ABCB6, PPIF, RASGRP1,
NAMPT, TRIB1, MSLN, SPRY1, NET1, LILRB2, DLEU1, PRMT5, CIB2, ZNRD2, ANP32B, PRDX4, CXCL13, COLEC10, PDLIM5, IGF2BP3, IGF2BP2, DCTN6, TNFSF13B, EBP, TCFL5, PLK4, KDM5B, ZMYND11, ARPP21,
CCR9, NEU3, PPP1R13L, HPSE, HCST, NMU, SMR3B, RAB40B, SLC27A5, SLC27A4, RIPK3, PIM2, WWP1, ADAMTS13, CD160, CORO1A, WDHD1, RASSF1, POLG2, CASC3, CILK1, CARD8, SACM1L, KLRK1, MAPRE1,
USP33, SEPTIN6, MPRIP, CYFIP1, MLC1, COBL, ATP11A, ARHGEF12, DICER1, SPIDR, CLCF1, SSBP2, LY96, PLA2G15, TFIP11, FBXL2, LETMD1, NAT9, STAP1, FBXL5, FBXO8, TSPAN16, STEAP1, DKK3, DKK2,
AGO2, NAAA, IL17C, PCDH17, IGHV3OR16-7, IGHV3-69-1, TRBV16, TRBV7-9, TRBC1, TRAC, TRIB2, SETD2, CD274, GPR132, ERVW-1, TMED7, SPMAP2, WAC, DACT1, ZBTB7A, WNT16, DDX41, ISYNA1, IL23A, HDAC7,
TRIM33, EMCN, WWOX, MAP3K20, KDM3B, BCL11A, IL17D, TLR9, H2BC12L, RIN2, ADAMTSL4, FBLIM1, GIPC2, WBP1L, MOCOS, MSTO1, ELP2, QRSL1, IMPACT, ATF7IP, CNDP2, SEPTIN11, ACSS2, ZC4H2, MYDGF,
PCDHA@, RNF20, METTL3, FMN2, SPHK2, TCIM, SLC12A9, KNL1, AVEN, ZNF695, GOPC, SALL4, SCYL1, BIRC6, PCDH10, KLHL1, METTL14, CCAR2, KMT2C, BACH2, HPSE2, PRDM16, SLC28A3, ELSPBP1, TNMD,
FBRS, IKZF5, GORASP1, PLEKHG2, RANBP17, BCL11B, WNK1, ZMAT4, TRABD, PNPLA3, TSGA10, PBX4, LBH, AMN, DOCK8, MXD3, CHST9, AIF1L, PARP9, SETDB2, MAGT1, ZCCHC7, MAML2, ACCS, ATAD1,
ZNF382, UBASH3B, ABCC11, LHX4, RCSD1, DNER, UBE2Q2, PRRT2, NLRP3, FCRL1, TADA1, TWIST2, EXOSC6, H4C16, UHMK1, SLX4IP, CMPK2, PRRC1, PACRG, CTCFL, PDIK1L, CREBRF, CLEC12A, ZNF296, RASSF6,
DLEU7, ZEB1-AS1, JMJD1C, IL27, CERS6, ZDHHC23, PCSK9, GCSAM, PGP, HOXA-AS2, DDX51, CLEC4D, ADAMTSL5, ABCB5, H3P44, TICAM2, MIR100, MIR125B1, MIR125B2, MIR128-2, MIR137, MIR143, MIR144, MIR15A, MIR16-1,
MIR17, MIR185, MIR187, MIR192, MIR196A1, MIR206, MIR210, MIR181A1, MIR214, MIR22, MIR29B1, MIR29B2, MIR29C, MIR31, MIR34A, MIR9-2, MIR9-3, MIR99A, MIR17HG, BLID, MIR339, MIR424, MIR425, H4C15, MIR499A,
POU5F1P3, POU5F1P4, GGTLC5P, SNORD116@, MIR595, MIR625, MIR652, GGTLC3, POTEF, GGT2P, GGTLC4P, CDKN2B-AS1, MIR665, SYCE1L, MFT2, TMED7-TICAM2, MIR3117, MIR2909, SNHG16, PPR1, KLRC4-KLRK1, COMMD3-BMI1, LOC102723407, LOC102724334, LOC102724560,
LOC102724971, MTCO2P12, H3P13, H3P23, H3P47

UMLS: C0023449
